Organism: Homo sapiens
Source: Rat Genome Database Pathway Ontology annotations
Evidence codes: EXP inferred from experiment

Genes annotated directly: EXP from SMPDB (22):
PIK3CA, ISYNA1, INPP4A, MIOX, ITPK1, VAC14, PLCD3, PIKFYVE, IPPK, INPP1, MINPP1, PTPMT1, INPP5J, ITPKA, PI4KA, FIG4, BECN1, IMPA1, PIK3R4, PIK3C3, IPMK, AMBRA1

Pathway: inositol metabolic pathway
Those metabolic reactions involved in the synthesis, utilization and/or degradation of inositol, a cyclic sugar alcohol occurring in a number of stereoisomers of which myo-inositol is the most prominent form. myo-inositol provides a structural basis for compounds such as inositol phosphates and phosphatidylinositols, which are secondary messengers in several signaling pathways.
Identifier: PW:0000046
Parent terms: is a carbohydrate metabolic pathway
